# arterial endothelial cell fate commitment

Organism: Homo sapiens
Source: Gene Ontology annotations
Aspect: biological process
Evidence codes: IEA electronic annotation

The commitment of a cell to an arterial endothelial cell fate and its capacity to differentiate into an arterial endothelial cell.

Genes annotated directly (1):
- RBPJ (recombination signal binding protein for immunoglobulin kappa J region): involved in, IEA

Further genes annotated to more specific terms (1):
DLL1

Identifier: GO:0060844
Parent terms: is a blood vessel endothelial cell fate commitment; part of arterial endothelial cell differentiation
Child terms with annotated genes: Notch signaling pathway involved in arterial endothelial cell fate commitment (1)
